Organism: Homo sapiens
Source: Gene Ontology annotations
Aspect: biological process
Evidence codes: IEA electronic annotation; IMP mutant phenotype; ISS sequence or structural similarity; TAS traceable author statement

Genes annotated directly (4):
- ID2 (inhibitor of DNA binding 2): acts upstream of or within, ISS (occurs in bone marrow; occurs in spleen; occurs in thymus)
- INHBA (inhibin subunit beta A): involved in, TAS PMID:12456957
- SFRP1 (secreted frizzled related protein 1): involved in, IMP PMID:18941195; IEA
- INHA (inhibin subunit alpha): involved in, TAS PMID:12456957

Further genes annotated to more specific terms (1):
- CR1 (complement C3b/C4b receptor 1 (Knops blood group))

GO term: negative regulation of B cell differentiation
Any process that stops, prevents, or reduces the frequency, rate or extent of B cell differentiation.
Identifier: GO:0045578
Synonyms: down regulation of B cell differentiation; down-regulation of B cell differentiation; downregulation of B cell differentiation; negative regulation of B lymphocyte differentiation; negative regulation of B-cell differentiation; negative regulation of B-lymphocyte differentiation
Parent terms: is a regulation of B cell differentiation; is a negative regulation of lymphocyte differentiation; is a negative regulation of B cell activation
Regulates: negatively regulates B cell differentiation
Child terms with annotated genes: negative regulation of plasma cell differentiation (1)
